Organism: Homo sapiens
Source: ChEA3, Enrichr query co-occurrence library
Content: the 300 genes that most often appear with the factor in gene lists submitted for enrichment analysis

Co-occurring genes (297):
SALL1, SOX2, LHFPL3, SOX11, CACNA1A, ZIC2, LPAR1, CELSR1, BMP7, NCOA3, FZD9, BCL11A, CHD6, PXDN, GLI2, PAX6, SFRP1, ZFHX3, NPTX2, ZIC3, MYCN, DPP6, INSM1, CDH4, NTN1,
ZIC5, EPHB1, OTX2, ID4, SOX9, SP8, GRIK3, FGFR2, PCDH8, PRDM16, PROX1, PTPRZ1, PLPPR3, NAV2, AURKB, SOX21, CNTNAP2, ELAVL2, GABRB3, MEIS2, LRIG1, IRX1, HHAT, PTP4A3, ANK1,
TENM4, UNC5D, SOX1, BCL11B, PITX2, CTNND2, NR2F2, KLF4, RGMA, AJAP1, NRXN1, NFIB, PTCH1, LHX2, TBX3, ADGRV1, DDR2, GBX2, GATA3, DUSP6, IRX2, RFX4, CRMP1, SFRP2, CELF4,
EYA1, CHEK2, SEMA6A, HOOK1, CADM1, POU3F2, GJA1, TAFA5, CXCR4, FOS, SDK1, ADGRB1, NTRK2, PMAIP1, EBF3, GAD1, LEF1, TRIM71, ZFP36L1, TOX3, NPAS3, BHLHE40, NTM, INHBB, FGFR3,
PDGFRA, TUBB2B, SLC6A2, MAFB, EGR1, ONECUT2, RBFOX1, TCF7L2, FGFR1, NFIA, GALNTL6, SHISA2, LAMA1, RUNX1T1, GLI3, CACNA1B, SOX6, KIT, EFNB2, DLEC1, ROBO1, MEIS1, CCND2, CRABP1, EBF1,
EYA2, PSAT1, THBS1, NEFM, TFAP2C, LHX5, CHD7, EFNA5, NMNAT2, TNS3, EDNRB, NELL2, TMEM132D, SEMA5B, KIF5C, SOX4, PTPRN2, NCAM1, PKN1, NRXN3, DLL1, SYT6, FZD10, ZIC1, SGK1,
PODXL, PHF21B, RORA, ASCL1, ISL1, BASP1, SHANK2, BMP2, OLFM1, AUTS2, DLGAP2, EGFR, PPP2R2B, LHX1, CUX2, TSHZ3, CADPS, SMOC2, CDH2, TGIF1, DPYSL3, NECTIN1, ID1, ID2, ABCA1,
DCLK1, EGLN3, SIX1, MN1, LRCH4, CCND1, ANKS1B, ID3, COBL, OLIG2, SH3GL2, COL2A1, PTPRD, CBLN1, MAF, EPHA4, POU3F3, CAMTA1, POU3F1, KCNMA1, ROBO2, SLC1A3, ESRRG, SERPINB8, PCDH10,
HOOK2, JPH3, IGF2BP1, RIMS2, SORCS3, CYP26A1, TCERG1L, PCDH17, KIF1A, VSIG2, CACHD1, LGALS12, LGALSL, IGSF21, CASZ1, CADPS2, PLXNC1, GLDC, KDR, PBX1, SALL4, PLPP3, GPC4, NR2F1, NOTCH1,
SOX5, ANK3, CDH11, RPRM, CDK6, TFAP2A, CDH19, NEBL, POU4F1, FUT9, CDH13, TRPM2, SLC6A15, NCOR2, CCN1, CDH15, HS3ST3B1, KIF26A, EBF2, PDE10A, FOXD3, BCAT1, VCAN, NR4A2, ADGRL3,
AXIN2, RUNX1, KCNQ2, HMGA2, GFRA1, DHX15, DDX11, SPOCK1, KIF26B, SLC1A2, PTN, TMEM132C, PROM1, MSX2, FBN2, GAD2, DPYSL2, PIPOX, DLK1, MYC, CDKN1A, ZEB2, LIN28A, MSX1, FOXB1,
EOMES, FST, ZFP36L2, ADGRL2, FOXP1, PAX2, KLF12, FZD8, PREX2, LAMC2, CSMD1, GATD3, WNT7B, SYT13, TNC, SORCS2, GRHL2, CA2, DAB1, MEGF11, WSCD1, FOXG1

Transcription factor: SALL3 (spalt like transcription factor 3)
